Relations of Homo sapiens HS3ST1 in curated interaction databases, through Pathway Commons

HS3ST1 interacts with APP (BioGRID) [PMID 21832049]; B4GALT4 (BioGRID) [PMID 33961781]; B4GALT5 (BioGRID) [PMID 33961781]; BMP4 (BioGRID) [PMID 33961781]; CBLN4 (BioGRID) [PMID 33961781]; CEACAM21 (BioGRID) [PMID 33961781]; CEACAM8 (BioGRID) [PMID 33961781]; CGREF1 (BioGRID) [PMID 33961781]; CLEC11A (BioGRID) [PMID 33961781]; CMA1 (BioGRID) [PMID 33961781]; CORT (BioGRID) [PMID 33961781]; CRLF1 (BioGRID) [PMID 33961781]; CRP (BioGRID) [PMID 33961781]; CST5 (BioGRID) [PMID 33961781]; CST8 (BioGRID) [PMID 33961781]; DKK3 (BioGRID) [PMID 33961781]; DKKL1 (BioGRID) [PMID 33961781]; EDDM3A (BioGRID) [PMID 33961781]; FGF4 (BioGRID) [PMID 33961781]; GPX7 (BioGRID) [PMID 33961781]; IFNE (BioGRID) [PMID 33961781]; IL20 (BioGRID) [PMID 33961781]; IL5RA (BioGRID) [PMID 33961781]; KLRG2 (BioGRID) [PMID 33961781]; LCN6 (BioGRID) [PMID 33961781].
HS3ST1 interacts with LGR4 (BioGRID) [PMID 24639526]; LIPG (BioGRID) [PMID 33961781]; MMP10 (BioGRID) [PMID 33961781]; P3H1 (BioGRID) [PMID 33961781]; PDGFRA (BioGRID) [PMID 33961781]; PDGFRL (BioGRID) [PMID 33961781]; PRG2 (BioGRID) [PMID 33961781]; RLN1 (BioGRID) [PMID 33961781]; ST8SIA2 (BioGRID) [PMID 33961781]; TMEM106A (BioGRID) [PMID 33961781]; TNFSF8 (BioGRID) [PMID 33961781].